GO term: snRNA methyltransferase activity
Species: Canis lupus familiaris
Database: Gene Ontology annotations
Description: Catalysis of the transfer of a methyl group from a donor to a nucleoside residue in an snRNA molecule.
Identifier: GO:0106346
Parent terms: is a RNA methyltransferase activity
Child terms with annotated genes: U6 snRNA (adenine(43)-N6)-methyltransferase activity (1); U6 snRNA (guanine-N(2))-methyltransferase activity (1)
Aspect: molecular function
Evidence codes: IEA electronic annotation

Genes annotated directly (1):
- THUMPD2 (THUMP domain containing 2): enables, IEA

Further genes annotated to more specific terms (1):
- METTL16 (methyltransferase 16, RNA N6-adenosine)
